Organism: Homo sapiens
Source: Probes & Drugs

Targets (7):
- MAPK11 (mitogen-activated protein kinase 11): inhibitor; biochemical pActivity 5.81
- MAPK14 (mitogen-activated protein kinase 14): inhibitor; biochemical pActivity 7.66
- PIP4K2C (phosphatidylinositol-5-phosphate 4-kinase type 2 gamma): inhibitor; biochemical pActivity 5.8
- MAPKAPK2 (MAPK activated protein kinase 2): inhibitor; biochemical pActivity 7.77
- FN3KRP (fructosamine 3 kinase related protein): inhibitor; biochemical pActivity 5.86
- MAPK9 (mitogen-activated protein kinase 9): inhibitor; biochemical pActivity 6.19
- MAPK10 (mitogen-activated protein kinase 10): inhibitor; biochemical pActivity 5.96

Compound: RO3305411-001
